Factor: XPO1 (exportin 1)
Organism: Homo sapiens
Source: ChIP-Atlas target genes
Method: ChIP-seq peaks within 1 kb of the transcription start site, averaged over public experiments; at most 1,000 genes are listed

Genes ranked by mean peak score (1000):
WDR74, UNK, SMC4, IFT80, POLDIP3, THSD7A, MTRNR2L8, SIRT4, NDUFV2, SATB1, RAB18, NIPBL, RUMY1, SKA2, PHF10, MTRNR2L2, PRR11, C12orf57, SCAF11, RUMY4, DR1, UBN2, ZC3HAV1, C2orf69, NAA16,
MTRF1, TRIM37, GGPS1, ARID4B, SRGAP2C, PLAG1, CHCHD7, MBNL1, WDR27, C6orf120, BPNT2, CDK6, JMJD1C, FBXL5, KCND2, ARID2, ARRDC3, SRGAP2B, ADGRL2, BAZ1A, B3GALNT2, RBM43, IGF2BP2, SRGAP2, NUDT4B,
ANKRD12, ZMYND11, PDE7A, SESN1, SENP6, SPEN, HIPK3, NOTCH2NLA, FBXO11, HNRNPF, TRIM24, SLC71A1, CDK13, COP1, ADAR, SERP1, EIF2A, GCLM, TCF12, CPEB2, RNF145, CPSF6, PREX2, TWIST1, WEE1,
NFATC3, DYRK1A, CDC42BPA, SIMC1, NLRC5, ODC1, GPCPD1, ATP10D, PAG1, HOXA13, ANO6, LYN, GOLPH3, RNF19A, CNIH1, USP25, LMO2, TCF4, DNAH14, ARSG, PTEN, KLLN, MAML1, HOXA3, HMGN1,
PSMG2, CEP76, RPS29, LRR1, SLAIN1, SINHCAF, IRX5, GREB1, KCTD3, SEC31A, ADAM10, TWSG1, DOCK8, ZNF804A, SMURF2, KLHL20, MAP3K1, PROS1, NOTCH2, ZNF800, TCFL5, HMGB1, TMEM70, CDKN1B, BAZ2B,
LRRC8C, STK3, NADK2, ZBTB35, THAP1, ISL2, GNG11, CBFB, NOTCH2NLC, RPL36AL, MGAT2, ZBED5, USP18, DENND1B, NOTCH2NLB, FOXN3, PRDM2, PIP4P2, C3orf80, DTNA, IRAK3, C1orf53, PPP2R5A, SMARCA5, PARP8,
LRRC8D, PBX3, BMP2, NSD1, NCAM2, LIN54, ASF1A, AKAP7, TRIM44, TMEM170B, REEP3, HINT1, ZCCHC8, ARF6, PSPC1, EBF1, VPS54, CFL2, LARP1, KDM1A, SMAD4, SAP30, TRHDE, USP24, ESYT2,
NCAPG, CEP170, RCN2, TMEM117, ZFR, ERAP1, EGLN1, TNRC6A, ECHDC1, SPATA9, RHOBTB3, SMNDC1, RBBP6, DYNC2I1, AMACR, ZNF326, RHBDD1, IRS1, SPIRE1, ZRANB3, WRNIP1, R3HDM1, FOXP1, XPR1, HSF2,
NT5C3A, C5orf34, SCLT1, C4orf33, TTI2, GDI2, ZNF84, ARPP21, USP38, OGFR, WNK1, UBN1, SRSF11, ITSN1, GLYR1, SLC38A10, PALS2, MKLN1, EXOSC6, PTP4A1, TOP2B, CITED2, SCCPDH, ME1, ATXN7,
RAD21, DIDO1, ARHGEF11, PSD3, DENND4A, LIN9, TMEM68, TGS1, SLC2A13, LGR4, CPLANE1, PHF3, PARP2, ASPH, SLC35D1, LAMC1, BORCS5, ACBD6, KIAA1586, LYPLA1, SLC3A2, MED13L, RC3H1, ARHGEF6, SYPL1,
RICTOR, FRYL, PITPNC1, LRRC37A3, MARCHF6, NUDT4, NOD1, OSGIN2, PID1, COX18, TARBP1, ASPM, TLE4, SIAH2, DOCK7, RMND1, CEP85L, DCPH1, TNPO1, KANSL1, FLT3, TXNIP, MED13, MSL2, HMGB2,
CHSY1, ATRN, ZNF618, XRN1, RDX, MTMR12, CREBZF, WBP4, STXBP5, LCORL, ELF1, CHSY3, ZNF280D, PLCL2, RBM26, PLEKHF2, LSM6, RNF169, UBXN4, TTC23, SHOC2, LRRC28, BBIP1, MTDH, AGTPBP1,
RAB21, DTNB, KIF11, FRY, FH, CHD1, ANKRD44, ACTR3B, SEMA3A, ZNF451, PTPN4, ITSN2, HNRNPR, LRP12, RUNX2, TMEM131, SYK, QTMAN, DPYD, SLC16A9, PRKACB, LRRK2, LMO7, CCDC138, C15orf61,
ACVR2A, REL, FAM78A, FNTA, RNF138, VAPA, LARP1B, FZD1, BCAP29, AGPAT5, TNFAIP8, KIF23, AMZ2, TXNRD3, SGK3, NCOR1, GNAI1, KDM6A, SNX10, SLTM, MOB1A, DPP4, NFKBIZ, PAXBP1, HOXB3,
KIAA1958, HSDL2-AS1, MTREX, DHX29, ZNF143, TENT4B, RANGAP1, AP3S1, USP33, ARID4A, ZNF564, GNB4, HIBADH, GOLM1, SRSF2, PXT1, MFSD11, KCTD20, EEA1, OTUD4, CCDC149, USP47, RESF1, DNM1L, COX5A,
CCDC112, PERP, C9orf85, ABHD17B, PRICKLE1, NSMAF, ZSCAN32, ZNF174, TM2D3, PXK, GPBP1, TASOR, CDC50A, RPRD1A, LPGAT1, RNF103-CHMP3, RMND5A, H3-3A, STIM2, SMAP2, RETREG1, VRK1, RNF2, CSNK1G3, POLN,
HAUS3, ZFP30, SASH1, H4C15, H4C14, DDX60L, BAZ1B, ZNF699, KLHL2, DRC8, DCAF10, SPCS3, MEF2C, GXYLT1, PPP4R1, THEM4, SLAIN2, MRPS30, PKN2, PCNX1, EPB41L2, ZNF441, XPO6, RAB4A, GID8,
DLX6, FEM1B, USP34, STK39, LYSMD2, GOLIM4, ZFP69, SNX6, FNDC3B, ANKRD13C, STAG1, PRKD3, NEK7, GCFC2, DDHD2, SLC71A2, PURB, KAT6A, GALNT7, C1GALT1, PELI1, ZFP69B, WAC, DYNLT2, SLC29A3,
LSM8, ERMARD, ZNF799, TBC1D5, PIAS2, KATNAL2, VPS13A, RIC1, MAP3K5, LBR, EPC1, CEP350, UBE2L3, RIMBP3C, RIMBP3B, DPY19L4, BICD1, DDHD1, RHEB, MDFIC, LIMS1, TCTA, SOCS5, RYBP, RHOA,
PDCD6IP, H1-3, FIP1L1, DRAM2, CEPT1, PTPN9, OSMR, BASP1, PPM1L, MRTFA, WTAP, TANC2, SOD2, SRPK2, MAP4K3, ABCD3, BTBD1, SLF1, KIAA0825, IRF2, PRKAR2B, ENDOD1, CAT, ADRB1, RB1CC1,
UBE2N, MORC2, KCNN2, PPP4R3A, SLC9B2, HP1BP3, GGH, NOS1AP, HERC4, FBXL4, BBX, ABHD3, ZNF107, RBM12B, MOV10, FAM135B, ACVR1, ABRAXAS1, FAM120AOS, FAM120A, USP1, SDCCAG8, HECTD1, RAF1, ME2,
ITPRID2, RNF146, ZNF281, TTC13, CDC7, TARS3, SLC25A15, RIPK2, ZFC3H1, THAP2, WDFY1, IRX3, CAPN7, BIRC2, ANXA2R, ADAMTSL4, ERN1, SMIM13, ANP32E, AHI1, SLC1A3, MIER3, INPP1, ATP1B3, ZFHX3,
POLK, FBXW7, CERT1, CD47, SELENOT, RAC1, SOS1, RIPK1, FOXN2, FNBP1L, FAM110B, RNF227, CA13, USP13, FAM174A, CCDC7, ABCB10, PRKAR1A, DNAJA2, SENP7, RALA, CCSAP, ZNF197, SLC71A3P, CLIC4,
ARHGAP11A-SCG5, ARHGAP11A, ZBTB10, ALDH9A1, ALDH5A1, SFT2D2, NFKB1, LUC7L2, DNAJC21, CAPRIN1, TBCA, XPO1, PURA, EIF5B, ZBTB44, SLITRK5, PRKAA1, NAA30, MAP3K20, LRRFIP2, TGFBR2, STAMBPL1, IL15RA, YTHDF3, PDS5B,
CUL3, ATXN10, SLC8A1, ZNF443, NOCT, NAB1, ELF2, DENND5B, TAF4B, SMC6, RNF38, GEN1, CBX3, AK5, ZCCHC7, ZC3H7B, RBM33, TMEM65, TMED7-TICAM2, TMED7, SNX14, FBXO4, YBEY, WDFY3, USP6NL,
PTPRJ, MTHFD2L, MCM3AP, TRAM1, MRPL44, DORIP1, BMP2K, ODAD2, VPS13B, TRAPPC8, SMIM19, SLC20A2, NR2C1, CHD9, TET2, SKAP2, CHPT1, CAMK1D, ARPP19, RALBP1, INKA2, DDX20, TMEM229B, TAB2, FUT4,
EIF5A2, TMEM267, FCHO2, CDK1, SDC2, ZNRF2, SUMO2, NMI, TEX9, ROCK1, RFX7, PKP4, MND1, FAM171B, CCDC148, ADAM22, SGTB, PDE12, NLN, SLC16A6, RNF125, PIK3CA, PDE4D, LUC7L3, LATS1,
PSMA1, NUDT19, SULT6B1, SETD2, NEK9, MARCHF7, CEBPZOS, TM7SF3, LNPEP, CCDC117, FAM227B, DTWD1, SCAF4, NUP58, LIX1L, HOMER1, FAM241A, CCDC170, NCK1, RAPGEF2, POU2F1, NEDD4, GLG1, ATP5F1E, ABHD17C,
UCK2, TMEM268, OTULIN, MINPP1, CDKL1, NRIP1, NAMPT, YTHDF2, TPK1, PANK1, NEGR1, AKAP9, VGLL4, TRIM33, RAB11FIP2, HHEX, SPPL3, RNF217, ZNF654, LARP4B, HLX, CGGBP1, CCDC80, NCK2, USP31,
NREP, KMT2C, MOB1B, SNX3, SKI, PPP3CA, PCGF5, SLC30A5, PTPRA, PPM1B, CAMK2D, BRIX1, BRD1, RNF216, ZNF627, TOMM20, MAP2K1, ADIPOR2, ZNF148, LEMD3, CAMSAP2, RAP1GDS1, LDLRAD3, FAM8A1, COQ2,
APLP2, POLR1D, LNX2, YAF2, SLC39A8, IFIT5, GTF2A2, DIS3L, AFF1, NBPF12, LMO4, FNBP4, EDEM1, CPD, BPTF, B4GALT5, ST7, IMPACT, EPM2A, VEGFC, SOBP, NIPAL2, DRAM1, WDR37, HERPUD2,
HERC1, GNAQ, ZNF783, UHRF2, POMZP3, FRAT2, CHD6, AHCTF1, ABL1, ZNF521, PJA2, IFI27L1, DDX24, NPL, HIPK2, HECA, TFDP2, KLHL5, ILKAP, AVPR1B, ADGRA3, ZNF638, ZHX1-C8orf76, ZHX1, SLC22A15,
G0S2, EPHX1, TENT4A, SAV1, ARSB, UHMK1, RAP1B, PPP2R2D, MANSC4, KLHL42, MIGA1, E2F5, CBR4, ZNF22, BMPR2, TIGD2, ZNF124, NOM1, SENP5, LRRC58, FUT8, FEM1C, EZH2, ATL3, AMMECR1L,
ZNF596, MIDEAS, CAD, USP46, SOAT1, PCNP, EXOC6, EXOC5, DNAJB14, DICER1, CRYBG3, CELSR1, ASH2L, AP5M1, UBQLN1, PLEKHO1, BMPR1A, UCHL5, RO60, KAT2B, CCNT2, ZFYVE9, REV3L, SIPA1L1, RC3H2,
PPM1A, EMB, CRYZL1, AVEN, SMYD2, SCYL3, NFIB, HNRNPU, ANGEL2, ABI1, UNC5C, SPDYE14, SPDYE10, CHORDC1, TNKS2, TMOD2, NET1, HOXB8, DCAF7, ZDHHC2, PPP3CC, MIA2, KAT6B, GHR, C1orf21,
SOS2, SERPINB6, ZFAND4, SUCLG2, OTX1, ARL15, ADAMTS2, SPTLC2, RANBP9, CRYL1, COA1, TBC1D12, SOX4, CD1D, LRP6, MATCAP2, SMIM15, PHIP, MOB4, MAP4K5, CHST2, ATL1, PLD1, ZMYM5, SELENOK,
RGPD8, RGPD5, SHOX2, EP300, ZSWIM7, TTC19, SUZ12, STAU2, PRKAR2A, WASHC4, HSDL2, SYNPO2, MED30, INTS8, DNAJB4, RNF10, CKAP5, PRC1, MTRR, FASTKD3, BCAT1, TMEM106B, SLC35A3, DUSP16, CNIH4,
AGPS, RNF115, POLR3C, NKX3-1, MTMR3, MANBA, DYNC1H1, CASP7, RAD52, PSMA4, PDS5A, RNF175, POLR2M, FBXL3, ECI2, ZNF823, TPR, SEPTIN7, ODR4, DNAJC1, CHD1L, VRK2, TMEM144, REST, CLCC1,
PCMTD1, E2F6, SLMAP, PHC3, NIT2, MORC3, MIOS, MAPK1, C21orf91, YWHAB, WRAP53, N4BP2L1, SANBR, TBK1, PCDH9, CACYBP, SLC4A7, GMPS, DLGAP4, ZNG1E, TNFSF13B, SESTD1, SEPHS1, BLOC1S4, AFG3L2,
SNTB1, KPNA3, HS3ST4, GNA13, UGCG, PPP1R12B, NDUFAF2, ERCC8, CA2, VCPIP1, RASA2, ITPKB, C8orf44-SGK3, TGFB2, CCN2, BRWD1, ZBTB18, UBE3A, NBEA, FBXO5, SATB2, RNF103, PIK3C2A, ZNRF1, TSKU
